Organism: Homo sapiens
Source: miEAA, GO Annotations indirect mature

microRNAs (40):
hsa-miR-4728-5p, hsa-miR-6799-5p, hsa-miR-7106-5p, hsa-miR-183-5p, hsa-miR-6880-5p, hsa-miR-30b-3p, hsa-miR-139-5p, hsa-miR-6500-5p, hsa-miR-4768-3p, hsa-miR-3689c, hsa-miR-3689d, hsa-miR-3192-5p, hsa-miR-6874-5p, hsa-miR-6893-5p, hsa-miR-3689b-3p, hsa-miR-6785-5p, hsa-miR-6851-5p, hsa-miR-149-3p, hsa-miR-1292-3p, hsa-miR-4537, hsa-miR-3689a-3p, hsa-miR-6883-5p, hsa-miR-25-5p, hsa-miR-4649-3p, hsa-miR-6499-3p,
hsa-miR-6134, hsa-miR-4722-5p, hsa-miR-455-3p, hsa-miR-1247-3p, hsa-miR-6516-5p, hsa-miR-6779-5p, hsa-miR-1273h-5p, hsa-miR-6780a-5p, hsa-miR-1827, hsa-miR-4633-3p, hsa-miR-6808-5p, hsa-miR-7851-3p, hsa-miR-940, hsa-miR-4327, hsa-miR-490-3p

microRNA set: ribonucleoprotein complex biogenesis (GO:0022613)
